Organism: Mus musculus
Source: Enrichr library MGI Mammalian Phenotype 2017
Set type: genes associated with a phenotype

Genes (37):
Acta1, Afg3l2, Bub1b, Casq1, Cd86, Cox6a1, Cyp11a1, Dmd, Dnm2, Dock3, Dst, Ewsr1, Gaa, Gan, Gars1, Hexb, Hgs, Hnf1a, Hoxb2, Lmna, Ltn1, Psap, Mtm1, Mtmr14, Myh4,
Ntf3, Pla2g6, Ccn3, Ret, Rrm2b, Scyl1, Sgcb, Slc6a6, Tbce, Trp53, Usp14, Zdhhc13

Set: MP:0002269 muscular atrophy
